GO term: heparan sulfate binding
Species: Sus scrofa
Database: Gene Ontology annotations
Description: Binding to heparan sulfate.
Identifier: GO:1904399
Parent terms: is a glycosaminoglycan binding; is a carboxylic acid binding; is a sulfur compound binding
Aspect: molecular function
Evidence codes: IEA electronic annotation; ISS sequence or structural similarity

Genes annotated directly (1):
- PPIA (peptidylprolyl isomerase A): enables, ISS; IEA

Genes annotated directly: enables, IEA (5):
MDK, FURIN, NRTN, GFRA2, TNFRSF11B
